# decreased size of the ceratobranchial III

Organism: Xenopus laevis
Source: Xenbase phenotype annotations

An abnormal reduction in the size of the ceratobranchial III.

Genes whose perturbation gives this phenotype (4):
- fermt2.S (FERM domain containing kindlin 2 S homeolog): morpholino injection PMID:33999995
- fermt2.L (FERM domain containing kindlin 2 L homeolog): morpholino injection PMID:33999995
- ihh.S (indian hedgehog S homeolog): morpholino injection PMID:22309705
- ihh.L (indian hedgehog L homeolog): morpholino injection PMID:22309705

Identifier: XPO:0103329
Synonyms: abnormally small ceratobranchial III
